Organism: Sus scrofa
Source: Gene Ontology annotations
Aspect: molecular function
Evidence codes: IEA electronic annotation

Genes annotated directly (1):
- DHDH (dihydrodiol dehydrogenase): enables, IEA

GO term: trans-1,2-dihydrobenzene-1,2-diol dehydrogenase activity
Catalysis of the reaction: NADP+ + trans-1,2-dihydrobenzene-1,2-diol = NADPH + catechol.
Identifier: GO:0047115
Parent terms: is a oxidoreductase activity, acting on the CH-CH group of donors, NAD or NADP as acceptor
